Relations of Homo sapiens AUP1 in MSigDB transcription factor motif sets, through Pathway Commons

AUP1 has its expression controlled by SMAD1; SP1; STAT5B.